Organism: Rattus norvegicus
Source: Alliance of Genome Resources disease annotations
Evidence codes: IEA electronic annotation

Associated genes (1):
- Smn1 (survival of motor neuron 1, telomeric): implicated via orthology, IEA based on SMN1 (Hsa), Smn (Dme)

Disease: intermediate spinal muscular atrophy
A childhood spinal muscular atrophy that is characterized by progressive muscular weakness and respiratory failure, develops in children between the ages of 6 and 12 months and drastically reduces length of life, and has material basis in mutations in the SMN1 or SMN2 genes that are required for the survival of motor neurons.
Identifier: DOID:0050530
Synonyms: SMA2; SMA II; spinal muscular atrophy 2; spinal muscular atrophy, infantile chronic form; spinal muscular atrophy, intermediate type; spinal muscular atrophy, type 2
Parent terms: is a autosomal recessive disease; is a childhood spinal muscular atrophy
